Organism: Mus musculus
Source: miEAA, GO Annotations indirect mature

microRNAs (1):
- mmu-miR-340-5p

microRNA set: response to metal ion (GO:0010038)
